# PEG3 (paternally expressed 3)

Organism: Homo sapiens
Source: ChEA3 tissue library, circulatory
Content: genes co-expressed with the factor in samples of this tissue

Co-expressed genes (300):
ENPEP, ADCY1, SPATA6, SLC16A7, ZBTB20, ACSS3, NEURL1B, ATP1A2, C7, ZNF680, RP1-27C22.1, GATM, NFIA, CHL1, TMEM236, FOXP2, RP11-648O15.1, KIAA0825, ABCA10, NHLRC2, SOX6, LCN15, LRRTM2, SLC5A9, NLGN4X,
POU5F2, ANKRD20A19P, NTRK2, TLCD4, RP11-712L6.8, KANSL1L, ABCC9, B3GAT1, DCLK1, CA5B, HIPK3, EBF1, RHOU, ZNF780B, ZNF788P, ITIH5, TRMT9B, ALG9, APOL6, LONRF2, MMS22L, GADL1, SPARCL1, L3MBTL4, AC002366.3,
AOC3, RP11-813P10.1, ZNF529, TBCAP2, RP11-307A17.2, CYB5R5, ACACB, CNTNAP2, SOX5, HEYL, ZDHHC15, ZNF154, MTND4LP9, ZNF445, PLEKHA5, PDE6A, TGFBR3, MCF2L, RP11-504P24.3, STOX2, LCLAT1, CCDC30, INO80D, KLF8, C2orf81,
KIR3DX1, NCOA1, CCDC171, ASPA, KCNV1, ZNF891, CHRM5, TPRXL, C3orf70, ATP1B2, PDE8B, VSTM4, AGO3, CD180, A2M, COL6A6, PPM1A, PCDHA4, KCNIP2, ARIH1, GARNL3, TRAPPC3L, LRRC25, RP11-15J10.8, GAS7,
DNAJC27, HACE1, SACK1F, ADAMTS19, SYT15, ZNF91, EIF4E3, CPEB3, CAPS2, PXDNL, STARD9, C4BPB, RBMS1, DPY19L1P1, MTARC1, RP3-415N12.1, UGT1A1, RAB21, TET1, RGMA, SSBP2, PLIN5, NRXN1, L2HGDH, REEP1,
MKLN1, ZNF527, MLXIPL, PDE4D, PLA2G12A, GLB1L3, NECAB1, KCNT2, POU2F1, QKI, XRCC2, CD300LG, RRAGD, CD302, CTD-2311M21.2, PGBD2, PGAP1, NUDT16L2P, TSHZ2, ZNF471, CDKL5, NXNL2, CCDC169, AQP7, ZNF264,
PPM1L, SBSPON, ADCY2, MGAT4C, ZNF347, STK33, STK3, ZC3H11D, EPPIN, DRC8, SLC25A16, MTRFR, BMS1P1, EFCAB6, OPHN1, CATSPER2, PPP1R17, DDX3P1, TMOD2, PTPRG, PTEN, C8orf34, ZNF660, FAM241A, MUC20,
ZNF714, TSPAN19, RP11-9J18.1, SORCS1, PIAS2, REV3L, HSPBAP1, RREB1, ZC3H6, XKR4, MAB21L4, SERPINA10, CD36, BCO2, GYG2P1, SFXN2, ABCA8, ZYG11B, ATP9B, NF1, SUZ12P1, ATP10B, FGF13, ZNF383, TDRD3,
ZNF493, CD209, AC008132.13, RP11-415I12.2, CCDC122, DIP2C-AS1, LYRM7, C6, ALG10B, GFRA1, RP11-47I22.4, ZNF37A, UBN2, STEAP4, ADGRL3, PPP1R1A, IGSF10, CYP46A1, HTN1, CREB5, MPPED2, SLC35A3, AMY2B, NOPCHAP1, ZNF431,
CLMN, ZNF546, SHISA9, PTGER3, PCCA, FAM221A, PPARGC1B, SCART1, GRIA1, KLF9, MRPL42, MYO9A, KLHL15, MYO18A, SCAND2P, RPAP2, RP11-74M13.4, ZNF37BP, TPH2, CCDC148, MCF2L2, FPGT-TNNI3K, ABCA6, CCDC125, RP11-169L17.3,
INPP4B, FAM106A, JAM2, PDE1B, GPR155, SPTLC3, ZNF100, SFT2D2, LPL, ANKLE1, APOLD1, TOGARAM2, WHAMMP2, MITF, TMEM212, MDM4, ARID1B, BLOC1S6, TMEM182, GAPDHP54, ACSL1, GALR1, GRIK3, CFL1P1, SZT2,
TMEM168, RP11-749H20.3, STXBP4, ASB3, AVPR1A, NMTRQ-TTG12-1, SLC27A5, NDRG2, L3MBTL1, PDS5B, RDH16, PGM5, FAM47E, ACSM2A, HAPSTR1, TCEANC2, EFCAB3, SLC14A2, SAG, CFAP69, PLXDC1, TAPT1, AP002962.1, CLN5, INTU
